Organism: Aspergillus nidulans FGSC A4
Source: Gene Ontology annotations
Aspect: molecular function
Evidence codes: IBA biological aspect of ancestor; IEA electronic annotation; IMP mutant phenotype

Genes annotated directly (4):
- ANIA_00979 (uncharacterized protein): enables, IBA
- capA (adenylate cyclase-binding protein): enables, IBA; IEA
- csmB (protein csmB): enables, IMP PMID:19420702
- vp16 (tethering complex subunit VPS16): enables, IBA

Genes annotated directly: enables, IEA (15):
- ANIA_00184 (GMF family protein)
- ANIA_01120 (putative proline-rich, actin-associated protein Vrp1)
- ANIA_02222 (GTPase-activating protein GCS1)
- ANIA_02317 (cofilin)
- ANIA_02756 (protein slaB)
- ANIA_04561 (protein phnB)
- ANIA_05648 (uncharacterized protein)
- ANIA_07289 (twinfilin)
- ANIA_10942 (WD40 repeat domain-containing protein)
- ANIA_11104 (WASP family protein)
- ANIA_11139 (uncharacterized protein)
- cap2 (F-actin-capping protein subunit beta)
- pan1
- pfy1 (profilin)
- sepA

Further genes annotated to more specific terms (23):
- ANIA_00140 (actin-related protein 3)
- ANIA_00306 (actin-related protein 2/3 complex subunit 2)
- ANIA_00673 (actin-related protein 2)
- ANIA_00837 (putative gelsolin repeat protein)
- ANIA_01306 (gelsolin family protein)
- ANIA_01935 (calponin homology domain protein)
- ANIA_04168 (SYLF and SH3 domain-containing protein)
- ANIA_04605 (uncharacterized protein)
- ANIA_04706 (type II myosin)
- ANIA_05007 (class II aldolase/adducin domain protein)
- ANIA_05686 (tropomyosin tpmA)
- ANIA_05778 (WD40 repeat domain-containing protein)
- ANIA_06341 (coronin)
- ANIA_07707 (alpha-actinin, sarcomeric (f-actin cross linking protein))
- ANIA_08065 (actin-related protein 2/3 complex subunit 3)
- ANIA_08496 (class II aldolase/adducin family protein)
- ANIA_08698 (actin-related protein 2/3 complex subunit 4 family protein)
- ANIA_09463 (putative Ras GTPase activating protein)
- ANIA_10226 (class II aldolase/adducin family protein)
- ANIA_10288 (uncharacterized protein)
- cap1
- myoA
- sac6 (fimbrin)

GO term: actin binding
Binding to monomeric or multimeric forms of actin, including actin filaments.
Identifier: GO:0003779
Parent terms: is a cytoskeletal protein binding
Child terms with annotated genes: actin monomer binding (3); actin filament binding (31)
